Structure: embryonic/larval mouth
Species: Drosophila melanogaster
Database: Alliance of Genome Resources curated wild-type expression
Description: Most anterior region of the embryonic/larval gut which opens anteriorly.
Identifier: FBbt:00001843
Synonyms: larval mouth
Parent terms: is a multicellular structure; part of embryonic head; part of larval head; part of embryonic/larval alimentary canal

Genes expressed here (7):
- anox (anorexia): (larval stage, in situ reporter) PMID:21917925
- tim (timeless): (larval stage, in situ reporter) PMID:10842219
- per (period): (larval stage, in situ reporter) PMID:10842219
- Pkn (Protein kinase N): (embryonic stage 16, RNA in situ) PMID:10323867
- Gr28b (Gustatory receptor 28b): (larval stage, in situ reporter) PMID:11257221
- Gr66a (Gustatory receptor 66a): (larval stage, in situ reporter) PMID:11257221
- Desi (Desiccate): (larval stage, RT-PCR)
